regulation of cardiac muscle cell differentiation
Danio rerio, Gene Ontology annotations

Any process that modulates the frequency, rate or extent of cardiac muscle cell differentiation.

Identifier: GO:2000725
Synonyms: regulation of cardiomyocyte differentiation
Parent terms: is a regulation of striated muscle cell differentiation; is a regulation of cardiocyte differentiation
Regulates: regulates cardiac muscle cell differentiation
Child terms with annotated genes: regulation of cardiac muscle fiber development (1)
Aspect: biological process
Evidence codes: IMP mutant phenotype

Genes annotated directly (1):
- dab2 (DAB adaptor protein 2): acts upstream of or within, IMP PMID:26755607

Further genes annotated to more specific terms (1):
scfd1
